GO term: plasma membrane (part 1 of 5)
Species: Arabidopsis thaliana
Database: Gene Ontology annotations
Description: The membrane surrounding a cell that separates the cell from its external environment. It consists of a phospholipid bilayer and associated proteins.
Identifier: GO:0005886
Synonyms: cell membrane; cellular membrane; cytoplasmic membrane; plasmalemma
Parent terms: is a membrane; part of cell periphery
Child terms with annotated genes: plasmodesmatal desmotubule (5); plasmodesmatal plasma membrane (1); external side of plasma membrane (4); cytoplasmic side of plasma membrane (28); lateral plasma membrane (6); extrinsic component of plasma membrane (12); plasma membrane region (43); plasma membrane protein complex (28)
Aspect: cellular component
Evidence codes: EXP inferred from experiment; HDA high-throughput direct assay; IBA biological aspect of ancestor; IDA direct assay; IEA electronic annotation; IGI genetic interaction; IMP mutant phenotype; IPI physical interaction; ISM sequence model; ISS sequence or structural similarity; NAS non-traceable author statement; TAS traceable author statement

Genes annotated directly (1894):
- 2-Cys Prx B (2-cysteine peroxiredoxin B): located in, HDA PMID:28887381
- 5PTASE11: is active in, IBA | located in, IDA PMID:18392779; IEA
- AAC1: located in, HDA PMID:17644812
- AAC3 (ADP/ATP carrier 3): located in, HDA PMID:28887381
- AAP1: located in, IDA PMID:17419840; IDA PMID:9374550; IEA; ISM
- AAP2: located in, IDA PMID:21075769; IEA; ISM
- AAT1: is active in, IBA | located in, HDA PMID:22923678; IDA PMID:24895758; IEA; ISM
- ABCA10: located in, HDA PMID:14506206
- ABCB1: located in, HDA PMID:14506206; EXP PMID:14517332; EXP PMID:16212599; HDA PMID:16618929; 4 more
- ABCB11: located in, HDA PMID:14506206; HDA PMID:16618929; HDA PMID:22923678
- ABCB19: located in, IDA PMID:16601150; HDA PMID:16618929; HDA PMID:22923678; ISS; 1 more
- ABCB21: located in, HDA PMID:14506206; HDA PMID:17644812; IDA PMID:23147222
- ABCB29: located in, HDA PMID:28887381
- ABCB4: located in, HDA PMID:14506206; HDA PMID:16618929; IDA PMID:22492845; HDA PMID:22923678; 2 more
- ABCB6: is active in, IBA | located in, HDA PMID:16618929; HDA PMID:22923678
- ABCB7: located in, HDA PMID:22923678
- ABCC4: located in, IDA PMID:15225287; TAS PMID:16506311; IEA
- ABCG11: is active in, IBA | located in, IDA PMID:17727615; EXP PMID:17951461; EXP PMID:17989085; IDA PMID:20870961; 4 more
- ABCG12: is active in, IBA | located in, EXP PMID:15499022; IDA PMID:20870961; IEA; ISM
- ABCG14: is active in, IBA | located in, IDA PMID:24112720; IPI with ABCG11 PMID:24112720; IDA PMID:24513716; IDA PMID:24778257; 2 more
- ABCG25: is active in, IBA | located in, IDA PMID:20133881; IEA; ISM
- ABCG26 (ABC-2 type transporter family protein): is active in, IBA | located in, IDA PMID:20732973; IDA PMID:21205178; IDA PMID:21223384; IEA
- ABCG27: is active in, IBA | located in, IDA PMID:35699652
- ABCG29: located in, IDA PMID:22704988
- ABCG3: is active in, IBA | located in, HDA PMID:14506206; ISM
- ABCG30: located in, IDA PMID:26334616; IEA
- ABCG31: located in, IDA PMID:24474628; IDA PMID:26334616; IEA
- ABCG32: located in, IDA PMID:21628525; IEA
- ABCG33: located in, HDA PMID:22923678
- ABCG34: located in, HDA PMID:16618929; HDA PMID:22923678
- ABCG35: located in, HDA PMID:16618929; HDA PMID:22923678
- ABCG37: located in, HDA PMID:16618929; IDA PMID:16877699; IDA PMID:20451385; IDA PMID:20498067; 2 more
- ABCG39: located in, IDA PMID:22026747
- ABCG40: located in, IDA PMID:15923333; IDA PMID:20133880; IEA
- ABCG43 (ABC-2 and Plant PDR ABC-type transporter family protein): located in, IDA PMID:40350928; IEA
- ABCG9: is active in, IBA | located in, IDA PMID:24112720; IPI with ABCG11 PMID:24112720; IDA PMID:24474628; IDA PMID:27634427; 1 more
- ABCI17: located in, HDA PMID:17644812; ISM
- ABP1: located in, NAS PMID:16649105; EXP PMID:24578577; IEA
- ACA10: is active in, IBA | located in, HDA PMID:14506206; HDA PMID:16618929; HDA PMID:17644812; HDA PMID:22923678; 1 more
- ACA11: is active in, IBA | located in, HDA PMID:17644812
- ACA7: is active in, IBA | located in, IDA PMID:22044965
- ACA8: is active in, IBA | located in, IDA PMID:10938365; HDA PMID:14506206; HDA PMID:16618929; HDA PMID:17644812; 2 more
- ACA9: is active in, IBA | located in, IDA PMID:15197266
- ACAT2: located in, HDA PMID:17644812
- ACBP1: is active in, IBA | located in, IDA PMID:10363372; IDA PMID:23448237; IEA
- ACBP2: is active in, IBA | located in, IDA PMID:12650615; IDA PMID:15159625; HDA PMID:28887381; IEA
- ACD2: located in, HDA PMID:28887381
- ACD6: located in, IDA PMID:16297071; IDA PMID:24923602; IEA
- ACDO1: located in, HDA PMID:28887381
- ACO1: located in, HDA PMID:17644812; HDA PMID:28887381
- ACO2: located in, HDA PMID:17644812
- ACR12: located in, HDA PMID:28887381
- ACT1: located in, HDA PMID:17644812
- ACT7: located in, HDA PMID:17644812
- ADF3: located in, HDA PMID:17644812
- ADH1: located in, HDA PMID:17644812
- ADK1: located in, HDA PMID:17644812
- ADK2: located in, HDA PMID:17644812; HDA PMID:28887381
- ADL6: located in, HDA PMID:14506206; HDA PMID:22923678
- AFH1: located in, HDA PMID:14506206; IDA PMID:21241388
- AGB1: located in, IDA PMID:17158913; EXP PMID:17492287; HDA PMID:22923678; EXP PMID:27014878; 1 more
- AGD1: is active in, IBA | located in, IDA PMID:28646092; IEA
- AGD2: is active in, IBA | located in, HDA PMID:28887381
- AGG2: located in, IDA PMID:17158913; IDA PMID:22068106; IEA
- AGG3: located in, IDA PMID:21575088; IEA
- AGL53: located in, HDA PMID:14506206
- AGP17: located in, IDA PMID:15840645; IEA; ISM
- AGP18: located in, IDA PMID:21165646; IEA; ISM
- AGP23: is active in, IBA | located in, IDA PMID:39585983; IEA; ISM
- AGP31: located in, IDA PMID:17885091
- AGT (alanine:glyoxylate aminotransferase): located in, HDA PMID:14506206
- AGT2: located in, HDA PMID:28887381
- AILP1: located in, HDA PMID:17644812
- AIM1: located in, HDA PMID:28887381
- AIR12: is active in, IBA | located in, IDA PMID:12805588; HDA PMID:14506206; HDA PMID:16618929; HDA PMID:22923678; 2 more
- AIR9 (Outer arm dynein light chain 1 protein): located in, HDA PMID:17644812
- AKINBETA1: located in, EXP PMID:17827350; IEA
- AKR2: located in, HDA PMID:28887381
- ALA1: is active in, IBA | located in, HDA PMID:16618929; IDA PMID:22514601; HDA PMID:22923678; HDA PMID:28887381; 1 more
- ALA3: is active in, IBA | located in, IDA PMID:32193204
- ALDH3F1: located in, HDA PMID:28887381
- ALDH3I1: located in, HDA PMID:28887381
- ALPHA-SNAP1: located in, HDA PMID:17644812
- ALPHA-SNAP2: located in, HDA PMID:22923678
- ALS3: is active in, IBA | located in, IDA PMID:15659095; IEA
- AMT1;1: is active in, IBA | located in, HDA PMID:14506206; EXP PMID:15308754; IDA PMID:16917981; IDA PMID:17026539; 3 more
- AMT1;2: is active in, IBA | located in, IDA PMID:17693533
- AMT1;3: is active in, IBA | located in, IDA PMID:17026539; IDA PMID:23463773; IEA
- AMT1;4: is active in, IBA | located in, IDA PMID:19073648; IEA
- AMT2: is active in, IBA | located in, IDA PMID:12481062; IEA; ISM
- ANK: located in, IDA PMID:40348387; IEA
- ANK1: is active in, IBA | located in, HDA PMID:14506206
- ANNAT1: is active in, IBA | located in, HDA PMID:17644812
- AOC3: located in, HDA PMID:16618929; HDA PMID:22923678
- AOC4: located in, HDA PMID:16618929
- APK2A (protein kinase 2A): is active in, IBA | located in, IDA PMID:21219905; IEA
- APK2B: is active in, IBA | located in, HDA PMID:17644812; IDA PMID:21219905; IEA
- APM1: located in, IDA PMID:11891249; HDA PMID:17644812
- APP1: located in, IDA PMID:11891249; HDA PMID:28887381; IEA
- APT1: located in, HDA PMID:17644812
- APT2: located in, HDA PMID:15060130
- APX1: located in, HDA PMID:17644812
- APX3 (ascorbate peroxidase 3): located in, HDA PMID:28887381
- APX5: located in, HDA PMID:28887381
- AQI (Peptidase M20/M25/M40 family protein): located in, HDA PMID:28887381
- ARA-2: located in, IDA PMID:19199049; IDA PMID:30764708; IEA
- ARA4: located in, HDA PMID:17644812; IEA
- ARA6: located in, EXP PMID:11532937; IEA
- ARA7: located in, HDA PMID:17644812; IEA
- ARAC1: is active in, IBA | located in, IDA PMID:21828289; IEA
- ARAC5: is active in, IBA | located in, IDA PMID:11387211; IDA PMID:18088316; ISS; IEA
- ARF3 (ADP-ribosylation factor 3): located in, HDA PMID:17644812
- ARFA1D: located in, HDA PMID:17644812
- ARFA1F: located in, HDA PMID:15060130
- ARFC1: located in, HDA PMID:22923678
- ARIA (ARM repeat protein interacting with ABF2): located in, IDA PMID:15516505
- ARLA1C (ADP-ribosylation factor-like A1C): located in, HDA PMID:15060130; HDA PMID:17644812
- ARO2: located in, HDA PMID:22923678
- ASP2: located in, HDA PMID:17644812
- ASP3: located in, HDA PMID:28887381
- ASP5: located in, HDA PMID:28887381
- ASPGA1: located in, HDA PMID:28887381
- AT14A: located in, IDA PMID:10196471; IDA PMID:22456678; TAS PMID:9807828
- AT1G01540: located in, HDA PMID:14506206
- AT1G01980: located in, HDA PMID:22923678
- AT1G02260: is active in, IDA PMID:38640682 | located in, IEA
- AT1G02813: located in, IDA PMID:37631202
- AT1G03220: located in, HDA PMID:16618929
- AT1G03230: located in, HDA PMID:22923678
- AT1G04300: located in, IDA PMID:26867179; IEA
- AT1G04560: located in, IDA PMID:40395368
- AT1G05150: located in, HDA PMID:14506206; HDA PMID:17644812
- AT1G05340: is active in, IBA | located in, IDA PMID:29272523; IEA
- AT1G05577: located in, EXP PMID:30737509; IEA
- AT1G05960: is active in, IDA PMID:34010411; IBA | located in, HDA PMID:17644812
- AT1G06700: located in, HDA PMID:17644812; IDA PMID:39673241; IDA PMID:41073758; IEA
- AT1G06840: located in, HDA PMID:16618929; HDA PMID:22923678
- AT1G07660: located in, HDA PMID:17644812
- AT1G07820: located in, HDA PMID:17644812
- AT1G07870: is active in, IBA | located in, HDA PMID:17644812; IEA
- AT1G07920: located in, HDA PMID:17644812
- AT1G07940: located in, HDA PMID:15060130
- AT1G07985: located in, IDA PMID:35348751
- AT1G08230: is active in, IBA | located in, IDA PMID:16407306; IEA; ISM
- AT1G08340: is active in, IBA | located in, IDA PMID:22984069; IEA
- AT1G08590: located in, EXP PMID:25602612; IEA; ISM
- AT1G08710: located in, IDA PMID:33360542
- AT1G09160: located in, HDA PMID:17644812
- AT1G09200: located in, HDA PMID:28887381
- AT1G09310: located in, IDA PMID:34496091
- AT1G10590: located in, HDA PMID:17644812
- AT1G11330: is active in, IBA | located in, HDA PMID:16618929; HDA PMID:17644812; HDA PMID:22923678; IEA
- AT1G11960: is active in, IBA | located in, IDA PMID:32846426; IEA
- AT1G12290: located in, IDA PMID:33272575
- AT1G12310: located in, HDA PMID:17644812; HDA PMID:22923678
- AT1G13230: is active in, IBA | located in, IDA PMID:17397506; IEA
- AT1G13930: located in, HDA PMID:15060130
- AT1G14160: is active in, IBA | located in, IDA PMID:24920445; IEA
- AT1G14460 (AAA-type ATPase family protein): located in, HDA PMID:14506206
- AT1G15270: located in, HDA PMID:17644812
- AT1G15400: is active in, IBA | located in, HDA PMID:14506206; IDA PMID:32240168
- AT1G15530: is active in, IBA | located in, HDA PMID:17644812; IEA
- AT1G16670: located in, IDA PMID:28344081; IEA
- AT1G16860: colocalizes with, IDA PMID:30245104; IBA | located in, HDA PMID:14506206; IEA
- AT1G17400: is active in, IBA | located in, IDA PMID:37741279
- AT1G17500: is active in, IBA | located in, HDA PMID:22923678; IDA PMID:32051180
- AT1G17620: located in, HDA PMID:17644812
- AT1G18180: located in, HDA PMID:15060130; HDA PMID:17644812
- AT1G18390: located in, IDA PMID:25510357; IEA
- AT1G18420: colocalizes with, IDA PMID:30239977
- AT1G18540: located in, HDA PMID:15060130
- AT1G18660: colocalizes with, IDA PMID:29958083
- AT1G18740: located in, IDA PMID:35249253; IEA
- AT1G19115: is active in, IBA | located in, IDA PMID:37741279
- AT1G19190: located in, IDA PMID:34201150
- AT1G20823: located in, IDA PMID:26086094
- AT1G22510: located in, HDA PMID:17644812
- AT1G22610: colocalizes with, IDA PMID:29259105 | located in, IEA
- AT1G22790: located in, HDA PMID:14506206
- AT1G22882: located in, IDA PMID:31001913
- AT1G22885: located in, EXP PMID:31001913; IEA
- AT1G22890: located in, IDA PMID:31001913; IEA
- AT1G23140: is active in, IBA | located in, HDA PMID:17644812; ISS; IEA
- AT1G23170: located in, HDA PMID:22923678
- AT1G25320: is active in, IBA | located in, HDA PMID:14506206; IDA PMID:37351601
- AT1G25390: located in, IDA PMID:25510357; IEA
- AT1G26380: located in, EXP PMID:21443605; IEA
- AT1G27190: located in, HDA PMID:16618929; HDA PMID:17644812; HDA PMID:22923678
- AT1G28070: located in, IDA PMID:39838097
- AT1G28580: located in, IDA PMID:35577991
- AT1G29310: located in, HDA PMID:17644812
- AT1G29790: located in, HDA PMID:17644812
- AT1G29980: located in, HDA PMID:22923678
- AT1G30070: located in, HDA PMID:17644812
- AT1G30440: located in, HDA PMID:22923678
- AT1G30690: located in, HDA PMID:17644812
- AT1G31440: located in, EXP PMID:11701884; IEA
- AT1G31720: is active in, IBA | located in, IDA PMID:26930070; IEA
- AT1G32090: is active in, IBA | located in, HDA PMID:14506206; HDA PMID:16618929; IDA PMID:22430844; HDA PMID:22923678; 1 more
- AT1G32860: is active in, IBA | located in, HDA PMID:14517339; IEA
- AT1G33700: located in, IDA PMID:39843213; ISM
- AT1G33880: located in, IDA PMID:33221412
- AT1G33890: located in, IDA PMID:33221412
- AT1G33900: located in, IDA PMID:33221412
- AT1G33910 (P-loop containing nucleoside triphosphate hydrolases superfamily protein): located in, IDA PMID:33221412
- AT1G33930: located in, IDA PMID:33221412
- AT1G33970: colocalizes with, IDA PMID:29958083
- AT1G34020: located in, HDA PMID:14506206; IDA PMID:31722406; ISM
- AT1G34030: located in, HDA PMID:15060130
- AT1G34300: located in, HDA PMID:17644812; IEA
- AT1G34470: located in, IEA; ISS PMID:17166836
- AT1G34750: located in, HDA PMID:17644812
- AT1G44960: located in, HDA PMID:17644812
- AT1G45688: located in, HDA PMID:14506206; IDA PMID:26343580
- AT1G47330: is active in, IBA | located in, HDA PMID:14506206; IDA PMID:35087208; ISM
- AT1G47670: located in, HDA PMID:14506206; IEA; ISM
- AT1G48210: located in, HDA PMID:22923678
- AT1G48590: is active in, IBA | located in, IDA PMID:25465408; ISS; IEA
- AT1G49230: located in, IDA PMID:23831064
- AT1G51570: colocalizes with, IDA PMID:29259105 | is active in, IBA | located in, IDA PMID:29259105; IGI with AT3G57880 PMID:29742441; IEA
- AT1G51850: is active in, IBA | located in, IDA PMID:32327536
- AT1G52540: located in, HDA PMID:14506206; HDA PMID:17644812; HDA PMID:22923678; IEA
- AT1G52600: located in, HDA PMID:17644812
- AT1G53050: located in, HDA PMID:14506206
- AT1G53210 (sodium/calcium exchanger family protein / calcium-binding EF hand family protein): located in, EXP PMID:23148213; IEA
- AT1G53430: located in, HDA PMID:17644812; HDA PMID:22923678; ISM
- AT1G53440: located in, HDA PMID:22923678; IEA; ISM
- AT1G54280: is active in, IBA | located in, IDA PMID:25954280; IEA
- AT1G55200: is active in, IBA | located in, HDA PMID:17644812
- AT1G55960: located in, IDA PMID:36281762
- AT1G56060: located in, IDA PMID:29272523; IEA
- AT1G56130: is active in, IBA | located in, HDA PMID:17644812; IEA; ISM
- AT1G56140: is active in, IBA | located in, HDA PMID:16618929; ISM
- AT1G56145: is active in, IBA | located in, HDA PMID:22923678; IDA PMID:36230919; ISM
- AT1G56230: located in, HDA PMID:14506206
- AT1G57700: located in, HDA PMID:14506206
- AT1G58070: located in, IDA PMID:30692538
- AT1G58215 (spindle pole body component 110): is active in, IBA | located in, IDA PMID:22840520; IEA
- AT1G60690: located in, HDA PMID:17644812
- AT1G60740: located in, HDA PMID:17644812
- AT1G61000: located in, HDA PMID:15060130
- AT1G61180: located in, HDA PMID:17644812
- AT1G61550: is active in, IBA | located in, IDA PMID:37103588; IEA
- AT1G61590: is active in, IBA | located in, IDA PMID:27455051; ISS; IEA
- AT1G61900: located in, HDA PMID:14517339; IEA
- AT1G62020: located in, HDA PMID:14506206
- AT1G62045: located in, IDA PMID:37995686
- AT1G63290: located in, HDA PMID:15060130
- AT1G63580: is active in, IBA | located in, IDA PMID:18215111
- AT1G63770: located in, HDA PMID:17644812
- AT1G63830: located in, HDA PMID:15060130
- AT1G64300 (Protein kinase family protein): located in, IDA PMID:33053377
- AT1G64760: is active in, IBA | located in, HDA PMID:14517339; HDA PMID:17644812; IEA
- AT1G65240: located in, HDA PMID:14517339; HDA PMID:17644812; IDA PMID:27872247; IEA; 1 more
- AT1G65484: located in, IDA PMID:31001913; IEA
- AT1G65486 (uncharacterized protein): located in, EXP PMID:31001913; IEA
- AT1G65490: located in, IDA PMID:31001913; IEA
- AT1G65500 (uncharacterized protein): located in, IDA PMID:31001913; IEA
- AT1G65510 (uncharacterized protein): located in, IDA PMID:31001913; IEA
- AT1G65690: is active in, IBA | located in, IDA PMID:26849212; IDA PMID:27110948; IEA
- AT1G66250: is active in, IBA | located in, IDA PMID:12805588; HDA PMID:22923678; IEA
- AT1G67510: is active in, IBA | located in, IDA PMID:21124849; ISM
- AT1G67950: located in, IDA PMID:30703564
- AT1G68570: is active in, IBA | located in, IDA PMID:27139299
- AT1G69420: located in, IDA PMID:38315835; IEA
- AT1G69840: located in, HDA PMID:14506206; HDA PMID:15060130; HDA PMID:17644812; HDA PMID:22923678; 1 more
- AT1G70770: located in, HDA PMID:14506206
- AT1G70790: is active in, IBA | located in, IDA PMID:31102784; ISS; IEA
- AT1G71900: located in, IEA; ISS PMID:17166836
- AT1G71950: located in, HDA PMID:14506206
- AT1G72160: located in, HDA PMID:22923678; ISM
- AT1G72490: is active in, IBA | located in, IDA PMID:37741279
- AT1G72590: located in, EXP PMID:26628744; IEA
- AT1G72900: located in, IDA PMID:39636666
- AT1G74010: located in, HDA PMID:22923678
- AT1G74360: colocalizes with, IDA PMID:29213277 | is active in, IBA | located in, IDA PMID:28406987; ISM
- AT1G74790: located in, IDA PMID:12805588; HDA PMID:16618929; HDA PMID:22923678; IEA; 1 more
- AT1G75280: located in, HDA PMID:17644812
- AT1G76660: is active in, IDA PMID:38350447
- AT1G77460: is active in, IBA | located in, IDA PMID:24368796; IEA
- AT1G78200: located in, HDA PMID:17644812
- At1g78690p: located in, IDA PMID:19447891; IEA
- AT1G78830: located in, IDA PMID:34181654
- AT1G78880: colocalizes with, IDA PMID:30245104; IBA | located in, HDA PMID:14506206; IEA
- AT1G79160: located in, IDA PMID:39838097
- AT1G79620: colocalizes with, IDA PMID:29678858 | located in, ISM
- AT1G80180: is active in, IBA | located in, HDA PMID:14506206; HDA PMID:15060130; IDA PMID:32240168
- AT2G01080: located in, HDA PMID:17644812
- AT2G01210: is active in, IBA | located in, HDA PMID:14506206; HDA PMID:15060130; IDA PMID:27014878; IEA
- AT2G01410: located in, HDA PMID:17644812
- AT2G01540 (Calcium-dependent lipid-binding (CaLB domain) family protein): is active in, IBA | located in, HDA PMID:17644812; ISS; IEA
- AT2G01600: located in, HDA PMID:22923678
- AT2G01630: is active in, IBA | located in, IDA PMID:12805588; HDA PMID:16618929; HDA PMID:22923678; IEA; 1 more
- AT2G01820 (Leucine-rich repeat protein kinase family protein): is active in, IBA | located in, HDA PMID:14506206; HDA PMID:17644812; ISM
- AT2G02400: located in, HDA PMID:15060130
- AT2G03300: colocalizes with, IDA PMID:27802841
- AT2G04410: is active in, IBA | located in, HDA PMID:14506206
- AT2G14520 (CBS domain protein (DUF21)): is active in, IBA | located in, IDA PMID:35087208; IEA; ISM
- AT2G16250: located in, HDA PMID:14506206; ISM
- AT2G16510: located in, HDA PMID:15060130
- AT2G17010: is active in, IBA | located in, EXP PMID:26494758; IEA
- AT2G17660: located in, IDA PMID:38358510
- AT2G17705: located in, HDA PMID:17644812
- AT2G19440 (O-Glycosyl hydrolases family 17 protein): is active in, IBA | located in, HDA PMID:14506206; IEA
- AT2G19730: located in, HDA PMID:15060130
- AT2G19750: located in, HDA PMID:28887381
- AT2G20050: is active in, IDA PMID:41719245 | located in, IEA
- AT2G21120: located in, IEA; ISS PMID:17166836
- AT2G21130: is active in, IBA | located in, HDA PMID:17644812
- AT2G21160: located in, HDA PMID:17644812
- AT2G22660: located in, HDA PMID:17644812
- AT2G23950: is active in, IBA | located in, IDA PMID:29581511; IEA
- AT2G25210: located in, HDA PMID:28887381
- AT2G25270: located in, HDA PMID:17644812
- AT2G25735: located in, IDA PMID:21443605
- AT2G25790: located in, ISS; IEA; ISM
- AT2G26130: located in, IDA PMID:25330042; IEA
- AT2G26680: located in, HDA PMID:22923678
- AT2G26730: located in, HDA PMID:14506206; HDA PMID:17644812; ISM
- AT2G27060: is active in, IBA | located in, HDA PMID:14506206; HDA PMID:17644812; IEA; ISM
- AT2G27090: located in, HDA PMID:14506206
- AT2G27130: is active in, IBA | located in, HDA PMID:14517339; IEA
- AT2G27360: is active in, IDA PMID:40694629
- AT2G27500: is active in, IBA | located in, HDA PMID:14517339; IEA
- AT2G28120: located in, HDA PMID:14506206
- AT2G28150 (UPSTREAM OF FLC protein (DUF966)): located in, EXP PMID:30737509; IEA
- AT2G28370: is active in, IBA | located in, IDA PMID:24920445; IEA
- AT2G30740: located in, IDA PMID:41073758; ISS; IEA
- AT2G30930: located in, HDA PMID:15060130; HDA PMID:17644812
- AT2G31090: is active in, IBA | located in, IDA PMID:26071531
- AT2G31390: located in, HDA PMID:17644812
- AT2G32190: is active in, IBA | located in, IDA PMID:29272523; IEA
- AT2G32200: is active in, IBA | located in, IDA PMID:29272523; IEA
- AT2G32210: is active in, IBA | located in, IDA PMID:29272523; IEA
- AT2G32275: located in, IDA PMID:36465114
- AT2G32450: located in, HDA PMID:14506206; HDA PMID:17644812
- AT2G33510: located in, IDA PMID:39838097
- AT2G33520: located in, IDA PMID:29272523; IEA
- AT2G33640: located in, IDA PMID:31369173; IEA
- AT2G36255: located in, IDA PMID:37177878
- AT2G36570: is active in, IBA | located in, HDA PMID:14506206; HDA PMID:17644812; IEA; ISM
- AT2G36885: located in, HDA PMID:22923678
- AT2G37050: located in, HDA PMID:14506206; HDA PMID:16618929; HDA PMID:22923678
- AT2G38610: located in, IDA PMID:35008936
- AT2G38730: located in, HDA PMID:17644812
- AT2G38740: located in, HDA PMID:17644812
- AT2G39210: located in, IDA PMID:31710151
- AT2G39360: is active in, IBA | located in, HDA PMID:17644812; IEA
- AT2G39530: is active in, IBA | located in, IDA PMID:24920445; IEA
- AT2G41225: located in, TAS PMID:25491177
- AT2G41705: is active in, IBA | located in, HDA PMID:14506206; IEA
- AT2G41830: is active in, IDA PMID:34010411; IBA
- AT2G41870: is active in, IBA | located in, IDA PMID:25289013; IEA
- AT2G41970: located in, IDA PMID:26378127
- AT2G42910: located in, HDA PMID:17644812
- AT2G43160: is active in, IBA | located in, IDA PMID:32989160
- AT2G43230: located in, HDA PMID:17644812; ISS; IEA
- AT2G43610 (Chitinase family protein): located in, HDA PMID:16618929; HDA PMID:22923678
- AT2G43850: located in, EXP PMID:27208244; IEA
- AT2G44060: located in, HDA PMID:17644812
- AT2G45820: located in, HDA PMID:14506206; HDA PMID:15060130; HDA PMID:17644812; HDA PMID:22923678; 1 more
- AT2G46140: located in, HDA PMID:17644812
- AT2G46150: located in, HDA PMID:17644812
- AT2G46170: located in, HDA PMID:14506206; HDA PMID:17644812
- AT2G46690: located in, IDA PMID:33777065
- AT2G47710 (Adenine nucleotide alpha hydrolases-like superfamily protein): located in, HDA PMID:22923678
- AT2G48130: is active in, IBA | located in, IDA PMID:30242928; IEA
- AT3G01300: is active in, IBA | located in, IDA PMID:31922267; IDA PMID:34935965; IEA
- AT3G01310: located in, IDA PMID:17317660
- AT3G01520: located in, HDA PMID:17644812
- AT3G01870: located in, IDA PMID:39067296
- AT3G02070: located in, IDA PMID:36371501
- AT3G02810: is active in, IBA | located in, IDA PMID:23684977; EXP PMID:24963069; IEA
- AT3G02880 (Leucine-rich repeat protein kinase family protein): located in, HDA PMID:14506206; HDA PMID:14517339; HDA PMID:15060130; HDA PMID:16618929; 2 more
- AT3G03270: located in, HDA PMID:17644812; HDA PMID:22923678; IDA PMID:27251529
- AT3G03330 (NAD(P)-binding Rossmann-fold superfamily protein): located in, HDA PMID:17644812
- AT3G05640: located in, IDA PMID:28011693
- AT3G06270: is active in, IDA PMID:41719245 | located in, IEA
- AT3G06390: located in, IDA PMID:24920445; IEA
- AT3G06450: is active in, IBA | located in, HDA PMID:14506206; IEA
- AT3G07070: located in, IDA PMID:38689493; IEA
- AT3G07195: is active in, IBA | located in, IDA PMID:38358510
- AT3G08030: located in, HDA PMID:22923678
- AT3G08530: located in, HDA PMID:22923678
- AT3G08570: located in, IDA PMID:41296727
- AT3G08600: located in, HDA PMID:17644812
- AT3G08680: located in, HDA PMID:14506206; HDA PMID:22923678
- AT3G09440: located in, HDA PMID:17644812
- AT3G09470: is active in, IBA | located in, IDA PMID:29899751; ISM
- AT3G09830: is active in, IBA | located in, HDA PMID:14506206; IDA PMID:27208222; IEA
- AT3G09980: located in, HDA PMID:22923678
- AT3G10090: located in, HDA PMID:15060130; HDA PMID:28887381
- AT3G11130: located in, HDA PMID:17644812; HDA PMID:22923678
- AT3G11600: located in, IDA PMID:39838097
- AT3G11964: located in, HDA PMID:14506206
- AT3G12620: located in, IDA PMID:27494702; IEA
- AT3G13560: is active in, IBA | located in, IDA PMID:12805588; HDA PMID:16618929; HDA PMID:22923678; IEA
- AT3G14840: located in, HDA PMID:16618929; HDA PMID:17644812; HDA PMID:22923678; IEA; 1 more
- AT3G15380: located in, IDA PMID:29283991; IEA
- AT3G15710: located in, HDA PMID:17644812
- AT3G15720: located in, HDA PMID:14517339
- AT3G15890: is active in, IBA | located in, HDA PMID:17644812
- AT3G16300: is active in, IBA | located in, IDA PMID:24920445; IEA
- AT3G17020: located in, HDA PMID:17644812; HDA PMID:22923678
- AT3G17410: located in, HDA PMID:17644812; IDA PMID:41073758
- AT3G19300: is active in, IBA | located in, HDA PMID:14506206
- AT3G19340: located in, HDA PMID:17644812
- AT3G19940: located in, IDA PMID:26893494
- AT3G20370: located in, IDA
- AT3G22180: located in, IDA PMID:38315835; IEA
- AT3G22240: is active in, IBA | located in, IDA PMID:29272523; IEA
- AT3G22260: located in, IDA PMID:36371501
- AT3G22850 (aluminum induced protein with YGL and LRDR motifs): located in, HDA PMID:17644812
- AT3G23200: is active in, IBA | located in, IDA PMID:24920445; IEA
- AT3G23600: located in, HDA PMID:17644812
- AT3G23750 (Leucine-rich repeat protein kinase family protein): is active in, IBA | located in, HDA PMID:16618929; HDA PMID:17644812; HDA PMID:22923678
- AT3G23870: located in, IEA; ISS PMID:17166836
- AT3G24180: located in, HDA PMID:14506206; ISM
- AT3G24240 (Leucine-rich repeat receptor-like protein kinase family protein): is active in, IBA | located in, IDA PMID:27229312; IEA; ISM
- AT3G24790 (Protein kinase superfamily protein): located in, IDA PMID:38689493; IEA
- AT3G25290: is active in, IDA PMID:38212368; IBA | located in, HDA PMID:16618929; HDA PMID:22923678; IDA PMID:41491068; IEA
- AT3G25610: is active in, IBA | located in, HDA PMID:14506206; IDA PMID:26212235; IEA
- AT3G26490: is active in, IBA | located in, HDA PMID:14506206; IEA
- AT3G26670 (magnesium transporter, putative (DUF803)): located in, IEA; ISS PMID:17166836
- AT3G26935 (DHHC-type zinc finger family protein): located in, HDA PMID:14506206; IEA
- AT3G27360: located in, HDA PMID:28887381
- AT3G28450: located in, HDA PMID:14506206; HDA PMID:16618929; HDA PMID:17644812; HDA PMID:22923678; 2 more
- AT3G28690: is active in, IBA | located in, IDA PMID:31922267; IDA PMID:34935965; IEA
- AT3G28710: located in, HDA PMID:17644812
- AT3G28850: located in, HDA PMID:14506206
- AT3G28940: located in, HDA PMID:17644812
- AT3G29310: located in, HDA PMID:14506206
- AT3G42050: located in, HDA PMID:17644812
- AT3G43980: located in, HDA PMID:28887381
- AT3G44010: located in, HDA PMID:28887381
- AT3G44150: located in, HDA PMID:17644812
- AT3G45410: is active in, IBA | located in, IDA PMID:15067507; IEA
- AT3G45430: is active in, IBA | located in, IPI with LecRK-I.9 PMID:32345768; ISS; IEA
- AT3G45680: is active in, IBA | located in, IDA PMID:26058834
- AT3G45700: is active in, IBA | located in, IDA PMID:26662602
- AT3G45930: located in, HDA PMID:17644812
- AT3G46110: located in, EXP PMID:30737509; IEA
- AT3G46320: located in, HDA PMID:17644812
- AT3G47200: located in, HDA PMID:16618929; HDA PMID:22923678
- AT3G48450: located in, IDA PMID:38358510
- AT3G48570: located in, HDA PMID:17644812
- AT3G48860: is active in, IBA | located in, IDA PMID:24179130; IEA
- AT3G49220: located in, IDA PMID:28381503
- AT3G49720: located in, HDA PMID:17644812
- AT3G51670: located in, HDA PMID:17644812
- AT3G52710: located in, HDA PMID:14506206
- AT3G53380: is active in, IBA | located in, HDA PMID:14506206; IEA
- AT3G53730: located in, HDA PMID:17644812
- AT3G53970 (proteasome inhibitor-like protein): located in, IDA PMID:27109828
- AT3G53990: located in, HDA PMID:22923678
